Gene list: MP:0011732 decreased somite size
Species: Mus musculus
Database: Enrichr library MGI Mammalian Phenotype 2017
Set type: genes associated with a phenotype

Genes (24):
Wnt5a, Aph1a, Furin, Zeb2, Fgfr1, Lrp6, Rdh10, Vcl, Stk11, Prkar1a, Huwe1, Ssbp3, Nog, Hira, Foxo1, Shh, Opa1, Foxa2, Aifm1, AKAP17BP, Nckap1, Hand2, Mesp1, Msgn1
